Pathway: Glycerophosphate shuttle (GLPSH)
Species: Drosophila melanogaster
Database: FlyBase metabolic pathways
Identifier: FBgg0002063
Parent terms: subgroup of Energy metabolism (ENERM)

Members (3):
- Gpo1 (Glycerophosphate oxidase 1)
- Gpdh1 (Glycerol-3-phosphate dehydrogenase 1)
- porin (porin)
